Organism: Homo sapiens
Source: GTRD 20.06 (part 5 of 5)
Method: at least one ChIP-seq meta-cluster of the factor in the promoter, -1000 to +100 bp from the transcription start site

Bound genes, continued:
MTMR14, ENSG00000231294, HILPDA, CHAC2, VPS9D1-AS1, ZNF517, RNU6-1162P, ZNF561-AS1, TNNT2, RN7SL479P, AL031665.2, PPM1F, CPT1A, SNU13, TMEM131, LOC101927572, PRC1, ENSG00000235079, RBM41, TRAPPC10, EPHX4, LINC01531, PAICS, TCEAL3, SNRNP70,
EIF4H, CACTIN, EEF1G, AC007637.1, AP1S3, TTI1, ZNF431, ABHD14B, PDHB, ENSG00000264187, AC245884.1, EIF4ENIF1, RNA5SP195, COX7A1, CFAP210, NDUFA6, CUL7, ZNF775, RPL13P5, EMBP1, SNORD117, POLDIP3, PHYKPL, BX323046.1, DHRS9,
LCE1B, ENSG00000223375, MTIF3, EPN1, ING1, ARTN, PURA, PSAT1, RASGRF1, FBXO6, GRB2, ENSG00000275515, FKBP8, RRAS, TSPAN14, AC027808.2, RASGRP1, SLC25A23, CMC4, NEU4, RIN1, OLMALINC, MPP1, ARHGAP4, ZC3H4,
MILIP, ENSG00000280221, ENSG00000264324, FLNA, PPP4R3B, HNRNPA2B1, PNO1, RO60, PITPNM1, AC008686.1, CHD4, PICALM, CDK7, WDR38, VAMP1, ENSG00000226987, SLC25A24, CAAP1, TMEM167A, PANK4, CRTC3, YLPM1, LOC124904642, DMPK, JAG2,
RPS19, TMEM116, PCAT7, MIR4749, LAG3, ENSG00000271418, MTFR2, TARBP2, SBF1, ENSG00000249141, EIF2S3, DNASE1L2, GCGR, TEP1, AL356752.1, ENSG00000268364, SUSD1, ABCA7, YME1L1, ZNF451, PRR14, TAF6, HOXA6, MAP3K10, COPRS,
MICOS10-DT, COTL1, PGAM3P, AC026740.1, THSD1, PTPRC, PSMD12, ENSG00000257800, MIR33A, SNORA71A, DCTN5, MIR130AHG, EP400P1, PAQR9-AS1, DNAJB1, ERCC1, R3HDM1, DUSP12, MARCHF7, C2orf48, SNORA3A, METTL25, PTBP3, ENSG00000279957, CCNYL7,
GUSBP11, RPS19BP1, LINC00881, HEATR5A-DT, MOV10, ACVRL1, SPART-AS1, MIR6892, ZNF709, TCF3, TMEM223, CRABP1, CPSF1, KLHL32, ENSG00000267278, CHMP4A, AC135050.1, ELL3, ENSG00000224751, ZNF789, ENSG00000279794, RALGAPA1, ANKS1B, LOC124900275, GTPBP8,
ZNF101, ZNF277, ENSG00000267088, AC005014.2, ENSG00000255585, FBXO21, TRIM21, RAB5A, S100A8, MICALL2, AC104564.3, DENND6A, DYRK3, RFX2, RN7SKP64, KLF11, DNAI4, AC010319.4, RPL12, ENSG00000272374, SMARCA5, ENSG00000232273, AL023806.1, VPS33B-DT, EIF3M,
CDK9, AKR1C1, ENSG00000229862, PEX11G, ITGB1, PPFIA1, PHTF2, AL391834.1, BAG4, ENSG00000254812, IL18BP, EFHC1, LEAP2, ZAR1, CYP1B1-AS1, STAP2, TRA2A, LOC100422687, ENSG00000186184, MIR3651, KIF18A, TRERF1, RNU6-415P, CDC50A, CFAP53,
SRGAP1, ENSG00000260490, ZNF503-AS2, MAFG, SUCLA2, CDR2-DT, GPALPP1, EWSR1, NOLC1, ZNF134, PLEKHG1, AC073626.1, DNMBP, CRYZL1, CAD, H1-9P, BACE1, STARD7, ENSG00000229036, MRPS18C, AMPD2, RAB35, AK2, TFPI, RHEX,
AFF4, RLIM, SLFNL1, BAK1, ENSG00000249786, ATF6, MIER3, LEF1, PLOD1, SLC22A20P, MSH2, AC138956.2, COX6C, TMEM219, TFGP1, FTH1, AL021707.6, ENSG00000233885, RN7SL32P, TFIP11-DT, ENSG00000248993, ENSG00000206120, CXXC1, JAKMIP1-DT, NEK3,
AC009955.4, ENSG00000275381, ZNF790, CENPK, XPOT, RXRB, FGF14-IT1, SERINC4, TRIM73, ZNF561, PHF13, GID8, ZNF124, BRD9, AP1G2, CEBPA, ECT2, KIFBP, ABL2, DEGS1, KLF2-DT, RPS5, PRICKLE1, UBE2FP3, ENSG00000267340,
RNA5SP146, ENSG00000271849, ZDHHC11, AC109460.4, INTS6, ENSG00000257390, WDR91, ZCCHC4, OSGEP, ENSG00000280069, TMED5, RN7SL824P, RN7SKP57, ECHDC2, ENSG00000261220, AL355075.3, AC078852.1, UBE2Z, HMGA2, POLR3H, ENSG00000268230, PLPPR3, TSNAXIP1, GOLGA3, MNT,
ELP3, ENSG00000279441, ENSG00000230641, PAAF1, ARGLU1, TPST2, ZNF491, ZNF569, RDH5, SLK, DPH5, ARFGAP2, PYCR2, CDK11A, SUGT1P4-STRA6LP-CCDC180, IGF2BP2, AP001412.1, NAGS, SINHCAF, PLPP5, PRDX6, CSNK1E, MYL3, CDC6, RNF227,
PRMT2, ATXN7L3, ENSG00000231881, CHUK, PNPLA7, SUOX, RCN1, FAIM, LOC646870, MIR30D, LOC124906685, DDX5, ENSG00000279630, PHYHD1, RBM47, MRS2, GARS1, TBC1D31, ACLY, GFI1, BARX1, CCDC78, AL445685.1, RELA, STK4-DT,
LRIG2-DT, QRFP, POLR2D, PIH1D1, TTC28, ENSG00000267595, AL590235.1, FBXL13, RPS13P1, H4C12, ZIK1, PIGQ, LRRD1, CTSS, SNORA72, MST1, ENSG00000229473, PHPT1, TMX3, AL592148.3, KATNIP, POLN, STPG4, ZNF236, FKBP15,
ENSG00000253552, GUK1, SMIM47, TBCK, AC093484.4, PMF1-BGLAP, TACO1, SS18L1, RNF32-AS1, MIR6815, AL691403.2, FASTKD4, TEF, ITPRID2, CDHR5, AC068385.1, MIR5685, AC135782.3, NUCKS1, GPR199P, THAP4, ATP5F1B, TRGV1, KCMF1, C6orf89,
ZNF804A, ENSG00000141858, ENSG00000279098, TRMT1, FO704657.1, ZSCAN25, ISOC2, FAM90A10P, AC007686.3, TRIB3, GMPPB, ADAMTSL4-AS2, ENSG00000273485, PPP1R14B-AS1, ATG12, TESMIN, ENSG00000271335, LINC02453, AHSA1, LOC124904778, ZNF653, H2AC15, ENSG00000272677, ENSG00000232901, SLC35A2,
ROPN1L, ENSG00000240063, SRSF7, MFRP, ENSG00000236519, MIR378D2HG, RN7SL800P, RCC2, ENSG00000243501, MFSD8, CYP1B1, AC145285.6, BAZ2B, AC009542.1, PTGR1, MIR5197, ENSG00000277602, THUMPD3-AS1, ENSG00000235818, GTF3C3, CSNK2B, NKAIN4, NR2C2, CCDC18, AP4B1,
SLC26A8, LOC105375878, MLF1, LAMTOR3, FKBP6P1, LDHB, CKS1B, GALNT7, SNORD115-43, CDIN1, ENSG00000259467, RNA5SP383, ABCC10, RASSF4, KBTBD2, GNPTAB, ZNF460-AS1, ENSG00000204031, ENSG00000279811, ODF1, MRNIP, AAMP, ANAPC2, AHCY, AC008667.1,
MLF2, GDI2, GPR107, P4HTM, UCP2, CHMP1A, HDAC2, SNORA62, ENSG00000141979, SEMA4D, LAX1, USP16, SNORD50B, ANKS6, H2BC18, ENSG00000254929, FAM167A, RIPOR3-AS1, ENSG00000260669, MRAP, YAP1, PIGN, RRAGC-DT, ASZ1, ENSG00000251424,
GRK6, SLC12A2-DT, LARP1, HHIP-AS1, MCUB, CCT6P2, AL096701.3, BZW1-AS1, FLVCR2, AC254629.1, RN7SL166P, LAMB4, ENSG00000215440, ATP8B4, GAMT, PRR22, ENSG00000279572, AC127024.3, AC135457.1, TRGV8, ADRM1, BTRC, CIZ1, PPP2R5C, LAD1,
MIR1302-3, RAB11B-AS1, OIP5-AS1, LRWD1, TCP1, IMPG1, SLC39A1, ENSG00000273179, ACAD10, MARCHF6, SIAH1, PDIK1L, DDX43, SMG5, SLC33A2, HHEX, RRAGD, LRRC51, NUDT17, TAF4, MTUS1, ABHD14A-ACY1, LERFS, ENSG00000275348, DSC2,
APC, HNRNPA3P12, YIPF7, ERCC6L, RNA5SP478, AC084035.1, SCN3A, ENSG00000275833, ENSG00000257155, SRPRA, ROCK2, WFDC11, SPON1, UQCRC1, ENSG00000261604, ATG5, KHDC4, ENSG00000270532, ENSG00000253269, TFAP2A, ARMH1, GABRB3, RBCK1, ATF7-NPFF, RNU6-708P,
IMMT, SNORA9, ZFP69B, CMAS, DOCK8-AS1, RPE, RPL17, PSPC1, TRIP11, MTRFR, COCH, CFAP44, TM7SF2, AL137802.2, LUCAT1, SLC27A4, DTNBP1, RPLP2, EIF4G2, RGS20, ILKAP, ENSG00000213904, ZNF224, NEPRO-AS1, EHBP1,
AC087289.2, ENSG00000250770, MTA2, ANAPC4, NSMCE2, CCDC102A, MT-TE, RPS2P5, ZNF26, GAN, MTCO1P12, NFKBIA, ACTL6A, LOC127814295, JPH1, SNORA6, AC005339.1, MBD3, KDM2A, HSPA5-DT, LRRC8B, CNOT6L, DYNC1H1, AL354760.1, TNNT3,
COA7, AC111170.1, PELP1-DT, SLC22A2, IL17D, RPPH1, ENSG00000260806, SESN1, RHOQ, ENSG00000239112, LPGAT1-AS1, LOC100421674, ATXN2, WT1, ELMO1, CFAP57, SNAPC4, AP003068.3, ENSG00000251396, AC103952.1, IFFO1, CCNG2, TMC4, MIR4655, RNF207,
SLBP, FBXL2, AL050403.2, OSBPL7, THBS4-AS1, CFAP54, AC020659.2, HGSNAT, MIR6859-1, LRRFIP2, LGI4, CROCCP2, PRUNE2, HIGD1B, PPP1R12B, LOC100419073, ENSG00000267986, AC017104.3, SART3, STN1, ENSG00000244619, RHBDD1, PHF3, ZFYVE27, ENSG00000280357,
GPR157, RRM2P2, AC025423.1, AHCTF1, MIR4673, MEI1, MIR3690, LOC101927687, COPB2, CCER2, DDHD1-DT, ATAD3A, ADSL, ANKUB1, MIR7-3, PKNOX1, PSD4, ORC6, BLTP2, SLC9C1, LILRB3, PAH, DZIP3, ENSG00000281825, UBL7,
DIO2, RPS3A, TTC31, ENSG00000279717, LSM14A, ENSG00000283563, SLC16A7, JUND, GPX2, PIEZO1, AL445490.1, AC008736.2, ENSG00000223653, NDUFV2, LIPT2-AS1, CHML, LPP-AS2, ENSG00000271880, RN7SK, HACD3, PSMB4, NTM, ENSG00000270917, GNG3, AC007383.3,
SESTD1, AC139795.2, ENSG00000186152, ARF6, CC2D1B, RPA3, CAPG, LOC101929718, BLZF1, HERC2, ENSG00000248861, DEPDC5, ADNP-AS1, RASSF1, RAD52, MTOR, JADE2, ITPKB-IT1, ENSG00000275834, CHD1L, FERMT3, ZNF552, SIRPD, KANSL1L, SFT2D3,
ARL6IP4, ENSG00000272562, AL603839.2, MIER2, H3-3A, NTHL1, PTP4A1, SYMPK, RBM48, MYCBP2, RNA5S17, C11orf96, ENSG00000271414, ENSG00000233929, SNORD26, DDX41, C2orf92, ATP6V0D2, MTIF2, NOSIP, CARD9, ENSG00000226055, DAPK3, AKAP8, MICAL3,
DAZL, AC016831.1, KAT7, MINDY2, KCNN3, AC079305.3, MIR26B, ATL1, SLC16A4, ZNF687-AS1, ENSG00000270228, TXNDC9, RPL31P19, ANKRD6, KIFC2, MTHFD2, RAB8A, MIR3182, MT-ND6, ZNF865, DLAT, ENSG00000247735, SYTL1, CAV1, BRD3OS,
ENSG00000279166, SNORA31B, AKAP1, AL121672.3, OSR2, B4GALT4, SNORD69, ENSG00000253390, MIR4746, LY6G6C, LINC02981, CD4, EXOC7, CD2BP2, DNAJB4, PPHLN1, CDKL2, ENSG00000223768, GFM1, RBM12B, RPL37A, DESI1, LINC02145, AC244517.11, ADGRG6,
DLEC1, PPARGC1B, THBS3-AS1, INPP1, NOXO1, TXNDC5, DMAC2, NME9, ENSG00000243696, MTMR3, R3HCC1, NUP160, ENSG00000279019, ENSG00000236677, RPL3P9, ENSG00000223519, KCTD13, TAOK3, PAGR1, ENSG00000257303, PCNT, VTRNA2-1, ALG5, MAP3K2, PCM1,
ZNF562, RTL5, SMIM26, SVIL-AS1, BLOC1S6, ABI3, RNPC3-DT, NHSL1, ENSG00000279069, F11R, KANSL1-AS1, BBX, ENY2, TMEM230, ENSG00000254367, NUDCD2, FAM222B, IKBKG, KIZ, STAT3, MIR6833, RN7SL498P, FBXW7, SNORA61, ANP32A,
KLHL20, LOC124901604, ENSG00000279259, HIPK1, ENSG00000232118, TLL2, AP001099.1, ENSG00000204791, RNU6-298P, ASF1B, FAM221B, PRAF2, NUP133, TXN, ZSWIM1, KLHL7, AGO1, ENSG00000235333, SNORD71, BMAL2, RPS4XP10, LY6K, TCAIM, LOC100131425, ENSG00000274775,
ICE2, TRBV7-3, ENSG00000206417, MED20, LAMTOR5, ENSG00000262560, VAV3, GNPDA1, ENSG00000258531, ANXA6, AC018878.1, RHBDF1, B4GALT2, SLC7A9, AC231533.1, FTCDNL1, OGFOD1, METTL1, SIK2, TBX6, TRIP13, BPIFB3, MDM4, ENSG00000111780, ENSG00000266969,
MRPS26, ENSG00000258466, AREG, MIR339, TCOF1, ENSG00000229947, UBXN2A, SLC7A1, ARL8BP1, SPI1, CCDC40, YWHAH-AS1, NEMF, ENSG00000245322, COQ8B, ENSG00000255883, AMD1, FABP3, GPRC5A, BNIP3P10, AGO2, FBRS, IFITM3, DLX2, SYNE4,
GCNA, ENSG00000259577, MATN1, QTRT2, TPI1P2, WFDC3, ENSG00000263627, RSPH6A, HNRNPUL2, CBFA2T2, FOXD4, ENSG00000255666, IFT46, ITPRIP, POLR3A, AL020996.1, AC008572.1, ZNF620, CAPN12, MALL, METTL25B, ENSG00000261884, ENSG00000255513, CNIH4, CARM1,
NBN, ENSG00000251484, LILRA4, CCDC171, NLRP4, LYST-AS1, RNF13, MXI1, VRK3, RNA5SP240, CDK12, SRP14P2, ENSG00000255308, CHCT1, PDLIM7, TAX1BP3, KIR3DX1, GALK1, SUPT4H1, IL6R, AP000781.1, DEFB1, WDFY1, SYNJ2, GPSM3,
RNF11, ENSG00000259371, RNA5SP19, SLC35E1, ENSG00000177418, ENSG00000226767, FANK1, CYFIP2, GATM, ZC3H10, ABTB1, FAM171B, MIR6813, FHL1P1, EGOT, RAB43, COX7A2L, ZCCHC9, SUGT1-DT, ENSG00000237719, ENSG00000272933, GINS2, HYCC2, LIG4, AKT3,
EIF4E, AC097534.1, PES1, AC008894.1, PFKFB3-AS1, SART1, ZNF770, CCR9, DPP9, IFT74-AS1, ENSG00000229948, SPATA1, BST1, MIR4740, ZNF780A, DOK1, MIR4292, CDPF1, ENSG00000230415, SECISBP2L, ENSG00000234076, SNORA52, STX2, FASTK, MIR5692A2,
RPL36A, RUSC1-AS1, DAZAP2, ENSG00000280161, PIN1-DT, IQCH, ENSG00000272525, TNS3, HSDL1, ZNF446, SNORA77B, COL20A1, SNORD116-29, NUDT9, IRF6, MRM2, AC132872.3, PHLDA1-AS1, DNAH7, SLC71A1, MYC, TOMM20L, ENSG00000270433, ENSG00000258754, PHF23,
BNC2, GFAP, CMTM4, ENSG00000256861, ENSG00000223982, ANKHD1-DT, FTSJ1, C17orf100, AC131934.1, CFAP74, ZNF638, LOC391092, NDUFAF5, DTWD2, NLRP5, GTF2IRD1P1, JPT2, ATF3, TET3, MAP1LC3B2, BKGD, MIR6802, AL158032.2, SLC16A5, ENSG00000253133,
IPO5, PRPF38A, AATF, CPEB2-DT, CAPZB, AHCYL1, FAM120C, AC011933.4, CALM2, MKS1, ENSG00000262008, RNASEH1P1, CZIB-DT, MMP25, ENSG00000229211, DNAJC21, ZNF24, ACSS1, AC055717.1, AC090844.2, AC009065.1, SPAG4, CITED4, MT-TL1, APP,
ENSG00000256248, CHEK2P2, LACTB2-AS1, POPDC1-AS1, RBM39, GPER1, MRC2, AC090360.1, DNAAF5, SARS2, SPRTN, AC245427.1, TRBV24OR9-2, AC117383.1, TVP23B, GPR166P, NDUFAF3, ENSG00000279031, CAPZA1, MFSD11, AL513523.4, H2BP6, MRPS22, MTUS1-DT, ENSG00000270435,
RCAN2, BABAM2, TTC23L, CSDE1, PLXNC1, CMTM6, RIMS1, ZSCAN30, AC080078.1, AC074212.1, THG1L, FLOT1, ENSG00000176124, ENSG00000253676, SRSF10, ZNF821, CDCA5, FOXO4, ZBED1, PRKCSH, POLR2H, ZC3H7A, WIPF2, DIAPH1-AS1, CCT6A,
AL117378.1, TJP2, MRNIP-DT, SLC27A5, TMC8, MIR941-1, AL357172.1, RTKN, ZDHHC1P1, ENSG00000228323, ENSG00000233695, KDM4C, AC073575.2, GPR18, RUNX3, AL354872.2, CKMT2-AS1, PROSER1, RSPO3, IGLV1-50, TCF12, SPOUT1, TES, CCDC159, LRBA,
EVPL, LINC01730, A3GALT2, DENND6A-DT, ENSG00000270441, GORAB, HTR5A, AC005013.1, MPST, METAP2, ENSG00000269680, SELENOH, MIR2276, PIWIL2, CENATAC, LTBP3, MTBP, RNF123, SNORD52, DHFR2, NDUFS2, ENSG00000261356, ENSG00000254105, AP006287.2, ARHGAP39,
PDP2, AC015802.4, LINC01637, GNRH2, QPCTL, ZNF284, ATP6V1B1, FBXW5, BZW1, OTULIN-DT, STIL, RUFY1-AS1, SCRN3, CXXC5-AS1, SNORA7A, SAXO4, FXR1, ENSG00000234761, SCAF1, MIR6882, APOA2, COMMD3-BMI1, TANK, PLPPR1, CAPZA2,
ENSG00000269941, SNAPIN, AC244453.2, AL355483.1, IQSEC3-AS3, RPS15AP12, TBC1D9-AS1, NDUFA10, PPAT, MSLN, ZFAND3-DT, PRKAB1, IKBKB-DT, PLEKHA4, ASIP, SNORD18C, PPP3R1, PRRT3-AS1, TUBA1B, SNORD10, PMS2P3, DPCD, SRP19, CLN5, ENSG00000120341,
CEP95, LINC02851, MRPL13, ENSG00000272269, GMIP, COL9A2, CCDC39-AS1, ENSG00000183308, CCN4, PPFIA4, SF1, ENSG00000246982, BNIP3L, IFT54, AC019294.3, LOC105372480, HES4, ARHGEF2-AS2, HIST2H2AA4, AC090517.2, AC100803.3, SRRM3, AL139161.1, VPS13D, MSANTD3,
ENSG00000277041, TMEM18, AFF1, ETNK2, RPL34, ZNF763, PHLDA1, WTIP, ABCB10, NUP107, RAD51-AS1, DHX40, ENSG00000275756, LONP1, TUBA8, ZNF684, TOMM40L, MSH5, COA3, MAST2, MRM1, ZFR, FLAD1, AGBL5, AP005137.2,
THEM6, RNU6-969P, ATP1A1-AS1, MRFAP1, OLIG3, COG3, RDH13, DPY19L3, TBC1D28, LRR1, RPL21P125, POLG-DT, ALG3, ENSG00000181227, AC063943.1, RLF, DNAJC14, ENSG00000224086, LINC02029, ENSG00000280414, RCL1, OGFOD2, LINC02891, PTPRF, CYLD,
RNU6-388P, SCX, ENSG00000259595, TTC24, ENSG00000279792, AC067930.1, ADAM2, SERGEF, ENSG00000225370, AK3P3, WDR12, AC016586.1, LINC02818, TEX2, RAB7A, ENSG00000279035, MAP7, ENSG00000259251, BMP2K, RN7SL351P, BGLAP, MVB12A, CREG2, HOXB9, ENSG00000242073,
ENSG00000172746, ENSG00000246323, EIF2B2, CPT1C, B3GALT4, FRG1-DT, ENSG00000258568, DYM, POLR2L, SAP30L, CFDP1, CDS1, SNORD63B, SERPINC1, AL512488.1, AC104135.1, LOC124901355, PLPPR4, ENSG00000234509, HLTF-AS1, DECR2, MIR4733, MCPH1, RPL13, CENPO,
TMPRSS9, FLNB, AC099508.1, FADS1, PRELID3BP5, CCDC124, AC108488.2, CRYBA1, YJU2B, ENSG00000279691, RPS16P1, ENSG00000241547, ENSG00000279884, MRPS2, AL356481.3, GZMB, AP5Z1, PPIB, ZNF226, ENSG00000275106, SCMH1, IMPA1, MRPS12, AL513211.1, ENSG00000227910,
NUDCD3, MKNK1, SNORD5, SHISA4, LOC124904362, CPQ, CAMKMT, ENSG00000258465, UFSP1, SON, GTPBP4, RNF24, EPCIP-AS1, SRRT, RAB3GAP2, SLC7A2, CNOT11, AP001469.2, AC234772.2, HS3ST4, ENSG00000215156, PRKRA, WDTC1, PROSER2-AS1, ENSG00000248334,
ENSG00000270558, IKBKE, AGL, FAR2, ZNF32, USP12, RNU6-387P, IWS1, CTNNA1, OPRM1, SLC39A13-AS1, AC246785.3, SUGT1P1, SREBF2, SIGLEC17P, RN7SL113P, SNORA15, ENSG00000279413, PHAF1, CYP2D6, ARIH2, ENSG00000204860, ENSG00000276048, SCAP, ENSG00000274760,
TXNL4B, SEPTIN7P6, CEP162, PDCD4, ENSG00000234041, GON7, ADAM32, HAPSTR1, PPP1R9B, ENSG00000282836, LOC105369885, SSRP1, SZT2-AS1, NFRKB, AANAT, USP8, CCDC137, POMZP3, UROD, RAD9A, AC109322.1, MYCBP2-AS1, TTLL1, CPSF3, LOC124905349,
AC010761.6, TARBP1, ATIC, MTND2P7, UBQLN1-AS1, LOC124904411, AC092574.2, ADSS1, PSMC5, C12orf57, ENSG00000236085, GSPT1, HAPLN2, LDLRAD4-AS3, DXO, DNAJB6, DENND5A, RPL31, DLD, AC005197.1, VPS39, AC026191.1, ENSG00000258017, AC011445.1, LIME1,
ZNF700, AL592078.1, CXXC4, ASB1, LINC01089, OSBPL11, ERH, RPL21P78, STAT4-AS1, HIST2H2AA3, COQ10B, AL645941.3, LOC124901405, SUMO4, ZC3H12A, BRD8, EML3, HACE1, FAM47E, SHC1, TM2D2, CDKL3, SNORD48, CFAP100, DDA1,
LMTK1, TNRC6B, ENSG00000234773, NRDC, SH3RF1, SNORD59A, NSFL1C, ATG3, MIR7974, LOC105370792, COA6, THAP10, MRPL53, AC127024.2, VIM, DPYD, TRAPPC8, CENPH, AL591848.3, NTAN1, UBE3A, AC104662.2, CETN3-AS1, LY6G5B, PCBP1,
ZNFX1, ORM2, GRM3, SNORD8, SULT6B1, INSM2, NUDT4, GABRG3, MIR4477A, ENTREP3, ENSG00000228663, SLC17A9, ENSG00000232882, CFAP99, NOP53-AS1, CANT1, NIM1K, LIX1L, CENPN, SPECC1, HMGCL, PLEKHM3, PDZRN3, LINC02709, BBS1,
RCOR1, VSIG4, RBPMS-AS1, TENT5C-DT, AC131009.3, ENSG00000216687, ZNF829, RHOG, AP001025.1, UTP23, ENSG00000260404, RIBC2, RNU5E-6P, MIR4477B, RN7SL47P, AC083862.2, ST6GALNAC2, EEF2, LRP3, MIR3188, ONECUT1, SPINDOC, KAT2A, ENSG00000258384, MARCHF1,
ZNF233, MRPL46, CASTOR3P, NDUFS7, SCYL1, CNOT4, ENSG00000227604, LINC03065, FHIP1B, TTC21A, H2BC13, LINC01535, SCAANT1, FKBP3, FGF1, DHX58, ACTR3C, GORASP1, MT-TN, ENSG00000250900, OAZ3, TUBD1, ENSG00000269921, ZNF8-DT, USP42,
ANKRD10, INPP5D, ENSG00000274328, DENND2C, AC015813.1, RBM14, H2BC4, LOC124904115, GGA1, CD164, AC010326.3, ABCB8, NDC80, CTNNAL1, NUBP1, NEXN, NUP85, TEX264, ENSG00000273004, AC015813.4, PLXDC1, SHISA5, SVBP, AL451085.1, STAU2,
AC010335.1, SYK, GANAB, KAT8, MVK, RPS16, ZNF213-AS1, ENSG00000278986, ZNF146, ERLIN1, FRMD3, OCIAD1, UBE3C, EPS8L1, AC093620.1, PMS2P4, VAT1, CORO6, TCAP, ENSG00000279007, NDUFB2, ACACA, EML2, ADAMTS1, SNORD99,
BMP4, SAMM50, THAP7-AS1, KYAT3, PHC2, MTG2, PIP4P2, NDC1, RCC2-AS1, EFCAB14-AS1, HOXA13, ENSG00000234771, KLHL12, MAPK1IP1L, AC007292.3, GTF2H4, ENSG00000264066, SP9, AC125494.1, MAP7D1, TLCD3B, ATF2, ENSG00000223825, SLC12A9, PHACTR4,
AL035658.1, CDK10, PTCD1, UCKL1, ZMYM5, RPL23AP11, PHF14, MIR659, RWDD3-DT, RRM2B, FRY, LOC100887072, NFS1, LINC01376, SNORD12, PPIH, ENSG00000279306, BAG2, SNORA26, COL22A1, PER3, ZNF563, POLE, MIR5582, ENSG00000279048,
ENSG00000272645, LINC00539, LOC105370654, ENSG00000256377, NSUN5P1, KCTD10, PRADC1, ACD, ZSCAN22, PCED1B, AL139317.3, MYL12B, CHMP4B, MIR1238, APRT, AC009951.5, ENSG00000247049, TADA2A, RXFP4, ETV2, MAN2A1, POLD3, MIR1537, NIFK, GRIPAP1,
MIR6767, SNORA47, NARF-AS2, DNTTIP2, ING3, E2F5, ARID4B, VPS72, ADGRG1, RNA5S12, MARVELD2, TCN2, KCNJ14, ENSG00000260219, TDRD6-AS1, S100A13, PAXBP1, DMGDH, FAAH, ENSG00000258790, AC093520.1, MIF, SNX4, NYAP1, RESF1,
EID2B, SCARF1, ENSG00000270562, IL9RP5, SH2B1, S100PBP, ALDH16A1, COPS8, AEBP1, ZHX1, ENSG00000220515, AC051619.8, BCLAF1, PRDM8, PDXP, GPATCH2, TMEM60, AC012676.1, ENSG00000268465, KDM3B, AL049840.4, SAE1, TMEM198, PRR25, TPPP,
KIFC1, TEKT1, RPL31P15, AC009522.1, DDX46, BRI3, IKZF2, VPS35, SETD5, NFYA, AC092849.2, SVOPL, TFRC, TMEM147, TENT5C, CCT3, TMEM41A, TKFC, LRRN4CL, MIR200C, TEX52, CDC42EP3, AC084018.2, IFT25, MIXL1,
AC026803.1, GOLGA4-AS1, LONP2, ALMS1, ENSG00000277469, ENSG00000253945, AC003986.2, ENSG00000259722, LMAN2, FLI1, KCTD2, ENSG00000279979, PPT1, MYLK, PGF, MIR6079, ENSG00000230530, PELP1, GNL2, WAC, AC022007.1, RAB11FIP1, RNU7-75P, AL049780.1, XPOTP1,
IRF9, ARHGAP17, CHSY1, UBE2Q1, CAMKK1, MIR15B, ENSG00000257342, MYB, ZFP36L2, LOC100419515, ENSG00000259413, ACAP1, TM4SF19, RBBP4, DGLUCY, PKMYT1, AP001063.1, AQP11, COPS7A, MRPS35, AC093503.1, PITHD1, ENSG00000279021, KIAA0586, SNHG10,
ENSG00000247993, SLC2A11, MICAL2, ENSG00000224043, SLAMF9, TTC14, EFCAB7, ENSG00000279114, PABPC1, MYBPC3, ZNF652-AS1, SRSF2, SNORD57, IGLV1-51, NTAN1P2, ARMC2, ZBED5, RNF138, SLC39A9, U47924.1, ZNF337-AS1, MIR4635, BBS4, BCKDK, AC012508.1,
AP001432.1, FUZ, MSRA, ENSG00000270419, FAM76B, AC016588.1, ARFGEF1-DT, GFER, ENSG00000278013, CHMP7, TMUB2, PEAK3, GGH, ENSG00000258813, ENSG00000267149, SHMT2, MRPS11, LTK, AC104129.1, ENSG00000144455, MAU2, USP49, LOC124900443, TIGD4, MED15,
MTMR12, DNAJC25, UBR4, C1orf21, ATP13A2, PTRHD1, ENSG00000270808, CDO1, ZNF280D, NICN1, RN7SL760P, ZNF778-DT, RAC1P7, ENSG00000269590, ELAPOR1, ENSG00000226352, CKS2, PUS1, CYP39A1, RNF157, ENSG00000268173, MIRLET7D, TRMT112, HSPA2-AS1, H2BC11,
TUBG2, ST13, CCNA1, AC127002.2, PATL2, ENSG00000253173, CPNE2, LOC100130357, CORO1A, LUARIS, DCBLD2, PPP2R5D, LINC03143, AC011495.3, ENSG00000273015, USP19, ORMDL2, ENSG00000139323, Z93930.2, ENSG00000236021, EXOSC7, ARHGAP15, AC008494.3, LINC02798, ZBTB47,
IFRD1, LITAFD, NIN, ZNF724, USP22, RNU1-63P, RNF212-DT, KLHL42, LBX2-AS1, ATP23, VPS37C, TBC1D9B, EEFSEC, STAB2, BYSL, MAMDC4, PGD, GTF2E2, DBN1, RN7SL502P, CFAP144, CDK4, USP17L24, ENSG00000246263, RAB40C,
ESPL1, ATP5MK, NUDT15, RPIA, PRKDC, SNORD90, C2CD4C, RB1-DT, RNU7-95P, TTLL7-IT1, ENSG00000179038, ENSG00000259652, CCNL2, RNF32-DT, ENSG00000281674, EFCAB5, UBA2, FNIP2, AL031714.1, EIF2B4, DYRK2, ATP2A1, CNPY2, ENSG00000267519, ZBTB44,
PI4KA, NAB2, SLC33A1, BOLA3-DT, PSMD5, C5orf15, RNU4-46P, SAFB2, MRPL24, RPS14, HMBOX1, OBP2A, GOLGA2, RN7SL338P, LGALS8-AS1, ENSG00000206145, AC008735.1, AC135050.3, AC073389.1, SIL1, ENSG00000245750, STT3B, RPL23, ENSG00000235043, ADGRL2,
IL20RB, ZNF2, IRAG1, SACK1D, UGP2, ESF1, MIR3657, SZT2, AL021707.8, DHX8, NDUFV3, ENSG00000253385, ENSG00000260093, C5orf22, RNU6-900P, MTERF3, RNF145, TEN1, ENSG00000260350, BAHCC1, ANAPC15, ENSG00000279799, ENSG00000270728, SMPD4, FAM194C,
P2RX2, DARS1, ENSG00000232783, ENSG00000232412, ENSG00000280893, RPL7AP16, RBMS1, ENSG00000275675, SMOX, TRIM5, MRPL38, TTL, GPSM1, CDK5RAP3, NFE2L2, ENSG00000203709, RN7SL455P, NR4A1AS, SLC39A4, WDR46, NOL3, MIR941-2, MCAM, RWDD1, ADPRHL1,
MIR6874, CFAP418-AS1, POU3F1, RHBDD3, EPM2A, KIF5B, MKLN1, CAP1, ABHD18, DYNC1I2, CTDP1, AC011939.3, TNS1, SF3B2, RPL7P45, CPOX, LTBR, IL17RA, ENSG00000241073, EXOSC9, MIR4530, ENSG00000250666, CCS, GABRA5, ATP2B1-AS1,
KIF9, FN3KRP, LINC02288, MIR1284, TMEM265, TTC39A, CRIM1-DT, ELMO1-AS1, ADAT3, AC064852.1, SIDT1, FBXL20, MYO1C, ZFPL1, TUT1, DPPA2P1, PPP1R12A-AS1, TMEM216, ZC3HAV1, AC243829.1, ZNF646, NAA20, LOC124904687, RPL28, AL512274.1,
RN7SL477P, ENSG00000258648, KDELR1, AL391095.1, HM13-AS1, SLC25A19, CCDC25, MAD2L1BP, RBMXL1, ADA, VPS36, PLSCR2, AL928654.2, TMEM121, HMGB2, TRIM29, EXD2, TGFBI, AC022098.4, CMTR1, VPS28, MTF1, FRG1, SLC39A14, ERVK3-1,
TPRKB, CLBA1, POFUT1, AC069209.1, SLC13A4, ATP5PF, GPRASP3, MIR6504, SF3B4, SLC35A5, RPL23AP23, SNORD19C, ENSG00000259080, MOB3A, SH2B2, WDR27, ENSG00000234352, FOSL2-AS1, RPS25, ODC1, ARPC3, ERAS, KLC1, UFSP2, YBEY,
CRTC2, CYB561, NUDT2, ENSG00000256100, AC027801.1, Metazoa_SRP, TULP4, MDC1, ZNF860, RCN3, PSMC3IP, CAB39, H2BC3, AC005306.1, MAN2B1, TOP3A, SLC4A7, ENSG00000261416, TJP3, CTRL, ZNF217, MSTO1, KHDC1-AS1, SPMIP4, STK11,
CDCA3, RTL10, WDFY3-AS2, SMYD3, LEFTY3P, SEC1P, AL356488.2, RSKR, DALRD3, TCP11L1, ENSG00000268750, PXK, MUC6, CHD9NB, ZNF263, GAS2, CHRNA10, ALKBH5, NOL12, FGFR1, ENSG00000251485, BCL2L13, PDE8A, ENSG00000261779, SPACDR,
PHF1, AC138811.1, IPO9-AS1, NOTCH1, ENSG00000274346, SRC, ENSG00000145391, LRRC75B, RBFADN, AL353732.1, TRNP1, B4GAT1-DT, PTPRG, RPTOR, RPL7, HDAC4, BCOR, ALKBH8, KCND1, DHX37, TCTN1, MRPS7, BOLA2P3, LURAP1L, ZNF35,
AC073046.1, EHD1, BRPF3, MIR941-5, ST14, ENSG00000216657, RPL7P19, COPB1, NDUFB3, ENSG00000276116, ALS2, CAMSAP3, AC133634.1, SERPING1, CTU1, SPTSSB, DNAAF10, NARS1, GPATCH4, NME6, AC016949.1, SLC7A6, AL353708.1, CACNA1G-AS1, KLHDC4,
ENSG00000239809, AC027682.2, SFMBT2, NEDD8, FBXO34, RNU6-604P, DPH1, C1D, RSPH4A, MRPL10, CTPS1, ENSG00000167774, PRR11, ATM, GTF2F1, ENSG00000226330, MED31, INPP5K, ELOF1, MARK3, ENSG00000253966, RNPC3, RBM12, EIF4EBP1, RNU5E-10P,
ATG16L2, MARCHF2, CCDC43, LOC102724446, GOLGB1, ENSG00000259060, C5AR1, AL138760.1, DNAJA4-DT, YAP1P1, MIER1, SUMF2, AP001160.2, AC099343.2, OXLD1, ENSG00000279951, GAL3ST4, ENSG00000228037, AL354707.1, SNHG4, UNC119B, ZNF487, AP001107.2, CSGALNACT2, LOC124904701,
AL592146.1, KNTC1, POLD2, MIS18A, ACRV1, AP2A2, TACC1, HMGB1P49, LAIR1, ZNF497, ENSG00000214999, AC124276.1, TSC2, TBC1D32, SNORD86, ENSG00000251108, SLC44A2, BCAT2, NIBAN3, SAP30, H3C5P, PAN3, SAMD4B, WDR90, AC233992.3,
ENSG00000272367, MIR302A, MT-TQ, AC092757.3, DHX35, ENSG00000255073, ENSG00000231840, ZRANB2, KLHL25P1, LOC112268198, ZDHHC3, ENSG00000269243, RBM26, TRGV5, CPM, ENSG00000244556, COPS9, SPRYD7, CAPNS1, BARHL1, ARV1, CLIC3, SNORA10, CITED2, PYCARD,
PPP6R3, FARP2, SEPTIN7P2, PRXL2C, AC130371.1, AC073094.1, DCTN6, GCN1, EIF3L, SUPT20H, DTX3, AC239868.3, ZNRF3, STXBP2, TRMT44, BOLA1, AP1G2-AS1, TAPBPL, CEACAM19, SNORD15A, MOB1A, FUT8, GDI1, ZNF271P, ENSG00000280537,
TCERG1, MIR150, DAPK2, UBALD1, CIITA, RN7SKP80, SCARNA22, IDE, SNORD88C, MRPL57P3, SAMD13, AC139149.1, PCNX4, NLGN3, CHLSN, ENSG00000279936, NBPF1, CGGBP1, DBNL, ACO2, PRMT1, MECR, ZNF22, ENSG00000274259, CYB5R3,
PRTG, TMEM67, NDUFS8, DDX24, AC009034.1, ATL2, MND1, ENSG00000234647, KLF7, TBL3, ENSG00000280214, MINDY2-DT, AL137060.3, AC011472.3, ENSG00000237329, AP003900.1, KMT2B, POGZ, CDCA2, DGKH, BECN1, AC100830.2, THNSL1, LOC107985020, AOC1,
RPLP1P9, SND1, SLC35D3, COQ5, RAB6A, SLC12A4, GTF3C2, AL022328.1, PNRC1-DT, AL358334.3, PCMTD2, TTC36-AS1, ISG20, H4C2, POLR1E, TMEM33, AC027373.1, MYBPH, ZNF696, SNORA3B, SPIB, DAD1, ST3GAL2, LOC124903031, SF3B5,
RNU6-26P, ACTB, LOC124904640, AL031710.2, CBR3-AS1, SLC25A28, DCAF15, JAK2, FRA10AC1, EXOSC1, RPS2P3, DDIT4, ZNF251, ALOX15, TBK1, SDHA, KLF4, SULF2, ENSG00000270708, ROMO1, VTA1, H2AC12, AP003096.1, VAPA, TYW5,
METRN, SGK2, CCDC88B, LINC01890, SNORD35B, AC111170.2, ENSG00000267786, PGP, DNAJC8, UNC45A, MIR4323, CSNK1A1, Z69720.1, TERB1, CASP2, ANKMY2, ST6GALNAC4, AP001453.1, APTR, NCR3LG1, RPP14, ENSG00000266955, ENSG00000233613, WARS1

Factor: PEX2 (peroxisomal biogenesis factor 2)
